# trachea development

Organism: Rattus norvegicus
Source: Gene Ontology annotations
Aspect: biological process
Evidence codes: IEA electronic annotation; ISO sequence orthology

The process whose specific outcome is the progression of a trachea over time, from its formation to the mature structure. The trachea is the portion of the airway that attaches to the bronchi as it branches.

Genes annotated directly (5):
- Ano1 (anoctamin 1): involved in, IEA; ISO
- Bmp4 (bone morphogenetic protein 4): acts upstream of or within, ISO
- Foxf1 (forkhead box F1): acts upstream of or within, ISO | involved in, IEA; ISO
- Hydin (Hydin, axonemal central pair apparatus protein): acts upstream of or within, ISO
- Shh (sonic hedgehog signaling molecule): acts upstream of or within, ISO

Further genes annotated to more specific terms (17):
- Ctnnb1 (catenin beta 1)
- Eda (ectodysplasin-A)
- Edaradd (EDAR associated via death domain)
- Hoxa5 (homeo box A5)
- Lef1 (lymphoid enhancer binding factor 1)
- Lrp6 (LDL receptor related protein 6)
- Map2k1 (mitogen activated protein kinase kinase 1)
- Map2k2 (mitogen activated protein kinase kinase 2)
- Mapk1 (mitogen activated protein kinase 1)
- Mapk3 (mitogen activated protein kinase 3)
- Rara (retinoic acid receptor, alpha)
- Rarg (retinoic acid receptor, gamma)
- Rspo2 (R-spondin 2)
- Sox9 (SRY-box transcription factor 9)
- Srf (serum response factor)
- Tgfbr2 (transforming growth factor, beta receptor 2)
- Wnt7b (Wnt family member 7B)

Identifier: GO:0060438
Parent terms: is a animal organ development; part of respiratory system development
Child terms with annotated genes: trachea morphogenesis (12); trachea cartilage development (8); trachea submucosa development (3)
